Organism: Sus scrofa
Source: Gene Ontology annotations
Aspect: molecular function
Evidence codes: IBA biological aspect of ancestor; IEA electronic annotation

Genes annotated directly (6):
- SLC35G6 (solute carrier family 35 member G6): enables, IEA
- SLC35D4 (solute carrier family 35 member D4): enables, IEA
- SLC35D2 (solute carrier family 35 member D2): enables, IBA
- Q15B89: enables, IBA
- SLC35D1 (solute carrier family 35 member D1): enables, IBA
- SLC35B4 (solute carrier family 35 member B4): enables, IBA; IEA

GO term: UDP-N-acetylglucosamine transmembrane transporter activity
Enables the transfer of a UDP-N-acetylglucosamine from one side of a membrane to the other. N-acetylglucosamine is a substance composed of N-acetylglucosamine, a common structural unit of oligosaccharides, in glycosidic linkage with uridine diphosphate.
Identifier: GO:0005462
Parent terms: is a pyrimidine nucleotide-sugar transmembrane transporter activity
